Disease: Charcot-Marie-Tooth disease type 1A
Species: Homo sapiens
Database: Rat Genome Database disease ontology annotations
Description: A Charcot-Marie-Tooth disease type 1 that has material basis in duplication of, or mutation in, the gene encoding peripheral myelin protein-22 (PMP22).
Identifier: DOID:0110148
Synonyms: Charcot-Marie-Tooth disease, autosomal dominant, with focally folded myelin sheaths, type 1A; Charcot-Marie-Tooth disease, demyelinating, type 1A; Charcot-Marie-Tooth disease, type 1A, with focally folded myelin sheaths; Charcot Marie Tooth disease, type IA; Charcot Marie Tooth neuropathy, type 1A; CMT1A
Parent terms: is a Charcot-Marie-Tooth disease type 1; is a autosomal dominant disease
Evidence codes: IAGP association of genotype and phenotype; ISO sequence orthology; ISS sequence or structural similarity

Genes annotated directly (3):
- MT-ATP6 (mitochondrially encoded ATP synthase 6): IAGP from ClinVar PMID:16217706
- NRG1 (neuregulin 1): ISO PMID:30931926
- PMP22 (peripheral myelin protein 22): IAGP from ClinVar; IAGP from OMIM; IAGP from ClinVar PMID:10078969; 12 more
